mamo (maternal gene required for meiosis)
Drosophila melanogaster, TFLink, small-scale evidence

Targets (1):
- vas (vasa): electrophoretic mobility shift assay [REDfly]; PMID 20965965, 31799425
